Organism: Homo sapiens
Source: Enrichr library Virus-Host PPI P-HIPSTer 2020
Set type: human proteins that interact, or are predicted to interact, with a virus or viral protein
Resource: http://phipster.org/

Genes (15):
YWHAH, ESR1, YWHAE, YWHAZ, NME2P1, TARS1, YWHAQ, NME8, YWHAB, BAG3, YWHAG, CDK2, SFN, ELAVL1, GRB2

Gene set: Human adenovirus 41 E2B DNA pol
